GCUGUGU
Gallus gallus, miEAA, miRBase Seed family mature

microRNAs (2):
gga-miR-1668-3p, gga-miR-6554-3p
